GO term: skeletal muscle acetylcholine-gated channel clustering
Species: Macaca mulatta
Database: Gene Ontology annotations
Description: The accumulation of acetylcholine-gated cation channels in a narrow, central region of muscle fibers, in apposition to nerve terminals.
Identifier: GO:0071340
Synonyms: skeletal muscle AChR clustering; skeletal muscle nicotinic acetylcholine receptor clustering
Parent terms: is a receptor clustering; part of postsynaptic membrane organization; part of neuromuscular junction development
Aspect: biological process
Evidence codes: IEA electronic annotation; ISS sequence or structural similarity

Genes annotated directly (3):
- RAPSN (receptor associated protein of the synapse): involved in, IEA
- LRP4 (LDL receptor related protein 4): involved in, IEA; ISS
- MUSK (muscle associated receptor tyrosine kinase): involved in, IEA
